Gene set: ATL3
Species: Homo sapiens
Database: Harmonizome dataset Pathway Commons Protein-Protein Interactions
Description: atlastin GTPase 3. This gene encodes a member of a family of dynamin-like, integral membrane GTPases. The encoded protein is required for the proper formation of the network of interconnected tubules of the endoplasmic reticulum. Mutations in this gene may be associated with hereditary sensory neuropathy type IF. Alternatively spliced transcript variants that encode distinct isoforms have been described. [provided by RefSeq, Feb 2014] (NCBI Entrez Gene Database, 25923)
Link: http://www.ncbi.nlm.nih.gov/gene/25923
Set type: interacting protein
Association: protein-protein associations from low-throughput or high-throughput protein-protein interaction data
Measurement: association by data aggregation

Genes (420):
AARS1, ABCD1, ACBD3, ACLY, ACOT8, ACTG1, ACTG2, ACTN1, ACTN2, ACTN3, ACTN4, ADK, AFG3L2, AGPAT5, AHCY, AIMP1, ALAD, ALDH18A1, ALDH1L2, ALDH2, AP1B1, AP1M1, AP2B1, AP3B1, APEH,
APP, ARHGAP4, ARHGEF2, ARHGEF7, ATAD1, ATAD3A, ATAD3C, ATG7, ATP1A1, ATP1A2, ATP1A3, ATP1A4, ATP2A1, ATP2A2, ATP2A3, ATP2B1, ATP2B2, ATP2B3, ATP2B4, ATP4A, ATP5F1B, ATP6V1A, ATP6V1B2, ATP6V1H, ATXN10,
BABAM2, BAG6, BCAP31, BUB3, BZW2, CALR, CAMK2D, CAND1, CANX, CAP1, CAPN1, CAPN2, CAPZA1, CARD9, CARS1, CAT, CCT2, CCT3, CCT5, CCT6A, CCT7, CCT8, CDC37, CHAF1B, CHI3L1,
CHI3L2, CKAP4, CLGN, CLN6, CLTC, CNOT10, CNOT11, CNOT3, COLGALT1, COPA, COPB1, COPB2, COPE, COPG1, COPG2, CORO7, CPSF6, CPT1A, CSDE1, CSE1L, CSTF3, CTPS1, CTPS2, CTSD, CUL4A,
CUL4B, CYFIP1, CYFIP2, CYRIA, CYRIB, DARS1, DCTN2, DDB1, DDOST, DHCR24, DHCR7, DHX15, DHX9, DLST, DNAJA1, DNAJA2, DNAJB11, DNAJC9, DNM1, DNM1L, DNM2, DNM3, DOCK8, DPYSL2, DYNC1I2,
DYNC1LI2, EEF1D, EEF1G, EEF2, EFTUD2, EIF3B, EIF3D, EIF3F, EIF3H, EIF4A1, EIF4A2, EIF4G1, EIF4G3, ELMO2, EMC1, ENDOD1, ERGIC2, ERGIC3, ERLEC1, ERLIN1, ERLIN2, ESYT1, ESYT2, EXOC5, FAF2,
FAR1, FASN, FDFT1, FKBP8, FLOT1, GALK1, GANAB, GARS1, GART, GFPT1, GFPT2, GLG1, GMPS, GNA12, GNA13, GNAI2, GNAI3, GNAL, GNAO1, GNAS, GNAT3, GRK2, GRK3, HACD3, HADHA,
HADHB, HARS1, HAT1, HEATR3, HM13, HNRNPD, HNRNPH1, HNRNPM, HNRNPR, HSP90AA1, HSP90AA2P, HSP90AA4P, HSP90AB1, HSP90AB2P, HSP90AB4P, HSP90B1, HSPA9, HSPD1, HSPH1, IARS1, IDH1, IDH2, IKBIP, IKBKB, IKBKG,
ILKAP, IMMT, IMPDH2, IPO5, IPO7, IPO8, IPO9, ITGAL, ITGB2, ITM2B, KARS1, KCTD12, KHSRP, KIF5A, KIF5B, KIF5C, KIR3DL1, KIR3DL2, KLC1, KPNB1, KTN1, LANCL1, LARS1, LCP1, LDLR,
LMAN1, LMAN2, LPCAT1, LPCAT2, LRPPRC, LRRC8C, M6PR, MAPK1, MARS1, MCM2, MCM4, MCM6, MESD, MOGS, MSH2, MTA2, MYH9, MYO1E, MYO1F, NCAPG, NCKAP1L, NCSTN, NDUFS1, NEDD8, NEK9,
NGLY1, NIBAN1, NOMO1, NONO, NRDC, NSF, NUCLEOLIN, OGDH, OGDHL, OLA1, OPLAH, OS9, OTULINL, PABPC1, PABPC3, PABPC4, PAICS, PCBP1, PCBP2, PDCD6IP, PDHA1, PDHB, PDIA3, PDIA6, PFKL,
PFKP, PGRMC1, PHB1, PHB2, PHGDH, PIP4K2A, PLAA, PLIN3, PLOD1, PLS1, PLS3, POLD1, PPA2, PPP1CA, PPP1CB, PPP1CC, PPP2CB, PPP2R2A, PPT1, PRKACA, PRKACB, PRKAG1, PRKCD, PRKCSH, PRKDC,
PRMT1, PRMT5, PRR4, PSMC3, PSMC4, PSMC5, PSMC6, PSMD1, PSMD11, PSMD12, PSMD13, PSMD14, PSMD2, PSMD3, PSMD6, PSMD7, PTK2B, QARS, RAB5IF, RABGAP1, RARS1, RBBP4, RER1, RHOC, RNF2,
RNF5, RNH1, RNPEP, RPLP0, RPN1, RPS6KA1, RPS6KA2, RPS6KA3, RRM1, SART3, SCAMP3, SCCPDH, SCFD2, SCYL1, SDF2, SDF2L1, SDHA, SEC23B, SEC61A1, SEC62, SEC63, SEH1L, SEL1L, SERPINB8, SERPINH1,
SF3A1, SFXN3, SH3BP1, SLC1A5, SLC25A12, SLC25A13, SLC25A24, SLC3A2, SLC7A5, SMARCB1, SPAG5, SPCS2, SPCS3, SQOR, SRPRA, SSR4, STAT3, STXBP2, SUMO1, SUN1, SUN2, SURF4, SYNCRIP, TARS1, TECR,
TIMM13, TIMM50, TIMM8A, TIMM8B, TMEM38B, TMPO, TNPO1, TNPO2, TPP1, TRAP1, TRBC1, TRBV12-3, TRIM28, TRIP13, TUBAL3, TUBB1, TUBB3, TUBB4A, TUBB8, TUFM, UBA1, UBA7, UBC, UBE3C, UGGT1,
UQCRC2, USP15, VAPA, VARS1, VCP, VDAC2, VPS35, VTI1A, WASHC5, WDR77, XPO1, XPO4, XPO7, XPOT, XRCC4, XRCC5, XRCC6, YWHAZ, ZMPSTE24, ZWILCH
